# gamete generation

Organism: Gallus gallus
Source: Gene Ontology annotations
Aspect: biological process
Evidence codes: IBA biological aspect of ancestor; IEA electronic annotation

The generation and maintenance of gametes in a multicellular organism. A gamete is a haploid reproductive cell.

Genes annotated directly (2):
- DDX4 (DEAD-box helicase 4): involved in, IBA
- DDX3X (DEAD-box helicase 3X): involved in, IBA

Genes annotated directly: involved in, IEA (5):
- MCM9 (minichromosome maintenance 9 homologous recombination repair factor)
- SPIN1L (spindlin 1 like)
- SPATA22 (spermatogenesis associated 22)
- SPIN1 (spindlin 1)
- YTHDF2 (YTH domain family, member 2)

Further genes annotated to more specific terms (197):
CDYL, JAG2, SPACA1, TDRKH, A0A8V0ZJ05, BOLL, RBX1, ZC3H14, AGFG1, NANOS1, A0A8V0ZSY5, SASS6, SPEF2, SEC23IP, ARMC2, TDRD9, SYCE3, ZMYND12, KDM2B, SNRPA1, RARA, CLOCK, MFSD14A, TSSK6L, A0A8V0XLS7,
IQCG, ADGB, ZPBP2, ALKBH5, NPR2, TDRD5, FXR1, TESMIN, DMC1, SLC26A3, IFTAP, TCFL5, MAEL, IFT81, RSPH1, BCL6, SOX30, ACRBP, PYGO1, TMEM203, CFAP43, FKBP6, PLN, TDRP, NPPC,
CTCF, LOC121107539, SPMIP7, MYCBPAP, MAATS1, SPAG17, DNALI1, DCAF13, NICOL1, METTL14, LRGUK, WASHC5, TSSK3, PDCL2, IFT20, RBP4, RNF8, ZDBF2, MYCBP, RAB24, STRA8, LOC769510, TRIP13, HORMAD1, DZIP1,
MEIKIN, CFTR, VPS54, LOC425470, ZAR1, ORC4, SPIRE2, TTLL1, TEX14, CFAP206, CRTAP, KMT2D, CCDC42, HSPA2, DNAH3, STAU1, IFT27, ZP3, ZP3L2, NANOS3, DDB1, CEP131, NME5, SLC19A2, SPIRE1L,
HERPUD2, YY2, MEA1, A0A8V0X2W5, REC114, TTR, LRRC8A, KIT, CFAP61, MOS, PIWIL1, P15340, RBM46, PAFAH1B2, MEIOC, DHX36, NRIP1, LGR4, HSF2BP, A0A8V0Z9W4, TDRD7, SPATA6, A0A8V1ADX9, PCK1, CFAP54,
TTLL5, CUL4A, CHD5, YTHDC2, CFAP65, MOV10L1, RACGAP1, STAU2, ASZ1, CFAP58, DRC7, CEP57, A0A3Q2UBU5, LRRC46, LOC422895, CCDC28A, C1HXORF59, SLC9A8, ATVR1, GMCL1, GABRB3, TEX11, WEE2, SYCP3, LOC107050879,
CFAP44, PRMT7, MEI4, DNAH1, FBXO47, PUM1, PCK2, ZAR1L, HSF5, KATNAL1, CFAP97D1, NPM2, FIGNL1, ABHD2, ZDHHC5, ADGRG2, TSSK6, HSPB11, TTC12, SKA3, LOC121106513, MNS1, RFX2, PTEN, XRN2,
TDRD1, CFAP20, RHBDD1, RSBN1, VPS13B, CCDC34, PNLDC1, DSP, AR, NDC80, CCDC146, TPGS1, HERC4, PLD6, MEIG1, NAIF1, M1AP, ZPBP1, MCM8, DNAH12, SPIRE1, SPATA16

Identifier: GO:0007276
Parent terms: is a multicellular organismal reproductive process; part of sexual reproduction
Child terms with annotated genes: germ cell development (117); female gamete generation (53); male gamete generation (158)
